SUB1 (chromatin-binding transcription coactivator SUB1)
Saccharomyces cerevisiae, TFLink, small- and large-scale evidence

Targets (562):
DSC3, MRPL10, SRL1, ATG33, TFS1, MNL1, HOR7, COA6, SEC53, ERG3, FUS2, GAT2, TYE7, RRP14, JHD2, RPP0, PRK1, TY3B-G, DDR48, TY1B-DR5, ALD4, MCM1, ARO3, GMC1, ECM33,
AFR1, CAR1, TAD2, RPP2A, SOP4, TKL1, AGE1, HAC1, RPL12A, ISA1, BUD7, THR4, MDJ1, ARB1, RPL39, CBT1, PCL2, UBP9, HSC82, TY1A-A, DUG2, HMG1, YNG1, SND3, ATP2,
LYS9, SNA2, TAL1, OSH3, NKP2, MRS3, PRM5, FLX1, CCW12, RPL16B, COG8, RPS14B, HHT1, TY2A-DR3, MRM2, KEX1, VTI1, SML1, GLT1, PRM3, MOT1, HTB2, TMA20, NCE102, SSB1,
IES6, RTS3, RPL29, BPH1, CIT1, PMD1, UGA4, RRN3, URA2, TIM9, RPL8A, RAD7, RPL15B, TDH2, PGM1, TFA2, RPL7B, YDJ1, ECM12, REH1, PSH1, STE12, PHO4, GUA1, GLK1,
IDS2, VID28, TPI1, KRS1, ECM19, CLN3, NOT5, YGP1, HSP104, TY1B-MR2, RPL32, RPS29A, TOS2, ATG41, FBA1, SCW4, STE4, MIT1, RPL4A, ATP5, HTA1, RNR2, SEC28, PRY1, HCH1,
CUE3, TIM21, RPL31B, MPC3, ACT1, ASC1, RIM15, HXT2, MSC6, CYT1, MCM3, TY1A-PL, IES5, MDH2, GDS1, RTN1, URA3, AAR2, YAP1, TYW3, RPS6A, PMP1, UBX6, SSA1, FUS1,
UBC4, MSB2, SGO1, YCH1, FIG2, AGA1, HTB1, HEM4, DUF1, GND1, PRP39, RPS26A, RPL30, RPL28, LCB5, HYP2, MRPL27, CDC26, VHS2, GCN4, SRF1, KAP95, RPS3, SCW10, PMT7,
PDS5, HRP1, GLD1, HXT1, SIS1, RPL9B, SAM2, MET30, HXT7, EFT1, EXG1, LAG2, SEC59, ATG23, SDH7, CHO1, AMN1, EFB1, PEX1, GTT3, MIG2, SCW11, MIM1, SSA4, DFR1,
IDH2, SEM1, MUP1, AMD2, MNT3, PRE2, MTH1, SAM1, BCH2, HXT3, SEN2, SST2, CHS1, VHR2, PRP6, GIP3, SAM3, RPS4B, ERV14, TCB1, YAP1802, YAR1, ASI1, TRM11, API2,
BUD31, SES1, SLM4, KAR2, BMT6, SDS23, SER3, AGP1, SYG1, STM1, RPP2B, NRG1, SSB2, TMA19, RPL7A, FMP41, RPL26A, ELO3, ZEO1, SEC10, PSA1, NOP10, FSF1, CDC19, VPS25,
PFK2, SFT1, LCL2, IMD4, RPA14, GPM1, KCC4, RPS19A, SPE2, PMA1, GLY1, CPA1, EHD3, RPP1A, SPC2, NCE103, FUR1, URA8, MTC7, RSF2, SNQ2, BAR1, SMT1, CLB6, EGT2,
SLO1, UGA3, RPE1, CDC45, MYO1, GPP1, CUS1, MRH1, MRPS35, RPS5, RPL11A, ARO4, RPA34, MIP6, TRM13, BBP1, RPL17B, TPS1, RPL2B, VRP1, NSR1, ERG24, RPL1B, TRS31, UGP1,
VMA3, NOC4, YAH1, ATG31, CUP9, RPL3, IDH1, BAP2, NOP12, OLA1, ISU1, FAA4, RPI1, HSP150, IRC16, NRD1, CPR1, YOP1, HSP12, TEC1, GCR1, TSR2, MTQ1, RPL43B, MSN4,
POP1, DSE1, ALD6, RPS25A, VID24, LYS20, GPP2, PDX3, BRP1, YSY6, RPS27B, BUD20, RPL19A, UTR2, COQ6, SIS2, FAR3, HXK2, BUR6, STE3, GNP1, HPT1, VPS73, HXK1, DLD3,
CIK1, CNA1, RPL34B, GPD1, ADK1, LST8, MDJ2, ITR1, PFK1, CDC33, MGM1, MSP1, SLU7, ACC1, GND2, BMH2, PNC1, PRM6, RPS15, ATG27, STE23, SSN8, SSC1, SMT3, MEP3,
SPO23, YHM2, MFA2, PTR3, BFR2, PFS1, TY1A-MR2, CMP2, DIA3, HSP60, BMT5, ADE12, TIP1, NVJ2, ZPR1, LST7, RPS12, GLN1, TY2B-DR3, YEF3, SSE1, ROX1, ENO1, ADP1, RPL14A,
SPO24, FAR1, DED1, IMD3, UTR5, GYP8, ERG6, GTS1, RPL33A, CIS3, CTO1, LYS4, YRA1, FKS3, TY3A-G, DIP5, TAH11, DCD1, SKY1, GSH1, RPL42A, HHF1, FMP48, PRM1, GDI1,
RAD50, RPS14A, PCL5, SAH1, ADH1, MBF1, URA10, PCT1, COG2, MET6, TOS1, GFA1, PRE1, STE6, PET54, ULA1, RPL15A, AIM29, CIT2, ERG11, ROX3, IMD2, SSM4, ILV5, FAS1,
UTP20, PDI1, THI21, CDC14, TY5B, RPL22A, RPL33B, RPS13, PGK1, HTA2, CCW22, PRM4, PMP3, MON1, ASN2, POL32, RPS2, MF(ALPHA)2, PMP2, TMC1, YVC1, CHO2, TDH3, TMA10, TY1B-PL,
MDM35, PET9, RPL10, PYC2, MIG3, YTM1, MSA1, AAT2, LSB6, HSP78, PDC1, RPP1B, YRO2, TUB3, RPS31, HOM2, ISC10, RPL41B, AHP1, STE2, SED1, TY1A-DR1, DEF1, RPL19B, ASN1,
HSP82, GDH1, URA1, THO1, TEF4, RPL41A, CLN2, OLE1, AXL1, SSA2, ERG5, BTN2, EXO5, TPO3, PTP3, YCS4, GRE2, SOK2, VPS53, SNU13, CDC3, ENV9, GAS1, CUE5, DDR2,
LSP1, RPS9A, ACO1, EDC2, AAC3, PGI1, PLB2, GID8, PHM8, CWP2, NTH2, PEF1, RRT5, FIG1, TY1B-DR1, AGA2, RPL26B, VHR1, ENO2, ERG25, HSP42, RPN4, HAP4, ERV15, SPT8,
AHA1, TY1A-DR5, RPL12B, CTS1, FMP25, CCW14, ARO8, RNR1, THI4, RPL5, TEF1, RPS22A
